# autosomal recessive spinocerebellar ataxia 7

Organism: Xenopus tropicalis
Source: Alliance of Genome Resources disease annotations
Evidence codes: IEA electronic annotation

An autosomal recessive cerebellar ataxia that is characterized by onset of progressive gait difficulties, eye movement abnormalities, and dysarthria in the first or second decade of life and that has material basis in compound heterozygous mutation in the TPP1 gene on chromosome 11p15.

Associated genes (1):
- tpp1 (tripeptidyl peptidase I): implicated via orthology, IEA based on TPP1 (Hsa)

Identifier: DOID:0080059
Synonyms: childhood-onset autosomal recessive slowly progressive spinocerebellar ataxia; SCAR7
Parent terms: is a autosomal recessive cerebellar ataxia
